# microtubule bundle formation

Organism: Bos taurus
Source: Gene Ontology annotations
Aspect: biological process
Evidence codes: IBA biological aspect of ancestor; IDA direct assay; IEA electronic annotation; ISS sequence or structural similarity

A process that results in a parallel arrangement of microtubules.

Genes annotated directly (11):
- CAPN6 (calpain 6): involved in, IEA
- CHP1 (calcineurin like EF-hand protein 1): involved in, ISS
- GAS2L2 (growth arrest specific 2 like 2): involved in, ISS; IBA; IEA
- KIF20A (kinesin family member 20A): involved in, ISS
- MAP1S (microtubule associated protein 1S): involved in, IEA
- NCKAP5L (NCK associated protein 5 like): involved in, IEA
- PLK1 (polo like kinase 1): involved in, ISS; IEA
- SPAST (spastin): involved in, ISS; IEA
- SPEF1 (sperm flagellar 1): involved in, ISS
- TPPP (tubulin polymerization promoting protein): involved in, IDA PMID:12093283; IBA
- TPPP3 (tubulin polymerization promoting protein family member 3): involved in, ISS; IBA; IEA

Genes annotated directly: involved in, IBA (6):
CCSER2, GAS2L1, MTCL1, TPPP2, TRIM46, TTLL6

Further genes annotated to more specific terms (76):
- CFAP206 (cilia and flagella associated protein 206)
- CCDC13 (coiled-coil domain containing 13)
- DCX (doublecortin)
- TTLL8 (tubulin tyrosine ligase like 8)
- HOATZ (HOATZ cilia and flagella associated protein)
- DNAAF2 (dynein axonemal assembly factor 2)
- DNAI2 (dynein axonemal intermediate chain 2)
- DNAAF19 (dynein axonemal assembly factor 19)
- RP1 (RP1 axonemal microtubule associated)
- DRC2 (dynein regulatory complex subunit 2)
- CFAP46 (cilia and flagella associated protein 46)
- MEIG1 (meiosis/spermiogenesis associated 1)
- STK36 (serine/threonine kinase 36)
- TTC12 (tetratricopeptide repeat domain 12)
- LRRC61 (leucine rich repeat containing 61)
- DNAAF11 (dynein axonemal assembly factor 11)
- ODAD3 (outer dynein arm docking complex subunit 3)
- RSPH6A (radial spoke head 6 homolog A)
- ODAD4 (outer dynein arm docking complex subunit 4)
- ZMYND12 (zinc finger MYND-type containing 12)
- DAW1 (dynein assembly factor with WD repeats 1)
- ARMC2 (armadillo repeat containing 2)
- RSPH9 (radial spoke head component 9)
- PIERCE2 (piercer of microtubule wall 2)
- CFAP43 (cilia and flagella associated protein 43)
- DNAAF3 (dynein axonemal assembly factor 3)
- IFT56 (intraflagellar transport 56)
- FOXJ1 (forkhead box J1)
- DNAH3 (dynein axonemal heavy chain 3)
- DNAI1 (dynein axonemal intermediate chain 1)
- CFAP157 (cilia and flagella associated protein 157)
- CFAP20 (cilia and flagella associated protein 20)
- CCDC63 (coiled-coil domain containing 63)
- TPGS1 (tubulin polyglutamylase complex subunit 1)
- DNAH7 (dynein axonemal heavy chain 7)
- ZMYND10 (zinc finger MYND-type containing 10)
- PIERCE1 (piercer of microtubule wall 1)
- CFAP91 (cilia and flagella associated protein 91)
- JHY (junctional cadherin complex regulator)
- SEH1L (SEH1 like nucleoporin)
- DNAAF4 (dynein axonemal assembly factor 4)
- DRC7 (dynein regulatory complex subunit 7)
- RSPH4A (radial spoke head component 4A)
- DNAI4 (dynein axonemal intermediate chain 4)
- SPEF2 (sperm flagellar 2)
- DNAAF1 (dynein axonemal assembly factor 1)
- DNAAF6 (dynein axonemal assembly factor 6)
- DRC4 (dynein regulatory complex subunit 4)
- LRGUK (leucine rich repeats and guanylate kinase domain containing)
- ODAD2 (outer dynein arm docking complex subunit 2)
- CCDC39 (coiled-coil domain 39 molecular ruler complex subunit)
- CCDC40 (coiled-coil domain 40 molecular ruler complex subunit)
- CFAP97D1 (CFAP97 domain containing 1)
- TTLL1 (TTL family tubulin polyglutamylase complex subunit L1)
- DNAH1 (dynein axonemal heavy chain 1)
- DRC1 (dynein regulatory complex subunit 1)
- CCDC146 (coiled-coil domain containing 146)
- DNAAF5 (dynein axonemal assembly factor 5)
- CLXN (calaxin)
- RSPH1 (radial spoke head component 1)
- DNAH12 (dynein axonemal heavy chain 12)
- RP1L1 (RP1 like 1)
- ASB14 (ankyrin repeat and SOCS box containing 14)
- LRRC23 (leucine rich repeat containing 23)
- DNAAF10 (dynein axonemal assembly factor 10)
- DNAL1 (dynein axonemal light chain 1)
- SPICE1 (spindle and centriole associated protein 1)
- ODAD1 (outer dynein arm docking complex subunit 1)
- CFAP58 (cilia and flagella associated protein 58)
- SPAG16 (sperm associated antigen 16)
- SPACA9 (sperm acrosome associated 9)
- DRC9 (dynein regulatory complex subunit 9)
- DNAAF8 (dynein axonemal assembly factor 8)
- DNAH2 (dynein axonemal heavy chain 2)
- CEP131 (centrosomal protein 131)
- SPAG17 (sperm associated antigen 17)

Identifier: GO:0001578
Synonyms: microtubule bundling
Parent terms: is a microtubule cytoskeleton organization
Child terms with annotated genes: axoneme assembly (77)
